Organism: Homo sapiens
Source: Harmonizome dataset TargetScan Predicted Conserved microRNA Targets
Set type: microRNA
Association: target gene-microRNA associations predicted using conserved miRNA seed sequences
Measurement: association by computational motif search

Genes (227):
EIF2S1, SAR1A, HVCN1, IRX5, SLC25A20, CACNA1I, FAM222B, KCNAB2, KLF12, LUZP6, RIMKLB, ENTREP3, DNAAF9, FCHSD2, MID2, POU2F3, MTPN, VEZF1, REPIN1, SART1, CDK16, C3orf18, RAB37, GJA5, HEXIM1,
NOVA1, RARG, SLC39A1, DORIP1, CNBP, F9, TTN, PPP1R12B, TBCEL, LIF, SYDE1, SHC3, ATXN2, PLXNA4, ERC2, RANBP3, HOXC13, SLC13A5, WFIKKN2, ZNRF3, PLXNA1, GGT7, DLG3, SYNGR1, SLC24A2,
NALF2, MARCKSL1, NOMO1, NOMO3, NOMO2, HOXC5, SHMT2, STAT3, TMEM51, PACS1, SLC4A1, PRSS54, DOK2, ZBTB39, ADRA1B, RXRA, APH1A, TOM1, ARHGAP36, PIANP, IKBKE, MAP4, FURIN, HOXA7, FXR2,
SYT11, AP1M2, NRIP3, NANOS2, MTSS2, CISH, MXRA7, ELF3, FKBP5, CTTNBP2NL, RIMBP3, RIMBP3C, RIMBP3B, UBE2W, ZC3H4, TEAD2, ARPC4-TTLL3, PCBP2, GPI, KLHDC3, MSN, ADAM19, TTBK2, KSR1, AGAP3,
PLEKHA8, MANBAL, MZB1, ADGRL1, SGMS2, MPP2, ITM2C, HIF3A, IRF1, ANKRD34A, EMID1, TPBGL, FOXP4, ACTR3B, FAM219A, LARP1, ZBTB7B, IGF2, MARK4, CHIC1, MBD6, ZFYVE1, TRIOBP, DLGAP2, HIPK2,
NTN1, MAP3K3, NFATC4, CELF3, C19orf47, APBA1, SPTLC2, CHST3, CRELD1, TGIF2, GEMIN7, CCND3, ATRNL1, FBXW11, SMG6, SNX33, CDC42SE1, INO80D, PRND, LMTK3, MED1, HPCAL1, TPRN, HOXC10, CRTC2,
ZNF710, MARK2, CLYBL, POU2F2, ZBTB7A, C1QTNF5, MFRP, EIF5A, RIMS4, NUS1, PLCB2, MMAB, SPATA2, SMARCD1, TRNP1, NHSL3, LRTM2, SLF2, PIP5K1C, DMWD, SLC11A1, SRRM3, TMEM109, SOX12, LRATD1,
KCMF1, KCTD13, PLCB3, NACC2, CALM3, TSPAN9, NFAM1, SCN1B, ZFHX4, SCRT1, RARA, RIOX2, UQCC1, RGS14, CSDC2, ATF7, URM1, APOOL, VAX1, HRH3, HAPLN4, BBC3, WNT1, ZMIZ2, FZD3,
RAPGEF1, CACNG2, SYNGAP1, RIMKLA, GATAD2B, KSR2, STIMATE, ARMH3, SERBP1, MDGA1, HAP1, TSHZ2, MEX3A, SLC25A53, ATXN7L3, SLC31A1, VASH1, IGDCC3, CUX1, WASF2, LSM8, ATG13, ANKRD52, ZNF618, AGFG2,
SLC6A17, IGF2BP1

Gene list: hsa-miR-4779
Link: http://www.targetscan.org/cgi-bin/targetscan/vert_70/targetscan.cgi?mirg=hsa-miR-4779
